Organism: Mus musculus (genes given as human orthologs)
Source: Harmonizome dataset Allen Brain Atlas Adult Mouse Brain Tissue Gene Expression Profiles
Set type: tissue
Association: gene-tissue associations by differential expression of gene across tissues
Measurement: gene expression by in situ hybridization

High expression (315):
SYDE2, SPATA9, TFAP2E, CLEC4G, LMO1, B3GNT8, HAPLN1, ZNF444, TMEM86A, GPR62, NR2C1, PBX1, METTL1, UBA1, FGD6, BOLL, CABYR, BICDL2, TLX2, NT5C1B, PCDH8, ADAMTS18, FABP1, TRIM55, KTI12,
GPATCH2, NGFR, PUS7, GNAI3, PDIA2, OCM, COL4A4, FBXL4, OR51A7, SCARA5, RNF213, PEBP4, EPPIN, LECT2, NFKBIZ, IFIT1B, MYL6B, FAM53A, AMACR, PIGY, CD247, UGT3A1, TMEM217, TOX4, NR2F2,
SEMA3C, RAB27B, NPL, TAOK3, CENPH, PDZRN4, ADGRF4, PAFAH1B2, POLA1, RESP18, DDX52, LHX6, SMARCA4, PHOSPHO2, TP73, YWHAB, ATXN10, RPS15, DCLRE1B, GUCA2A, MYG1, TXNDC2, IDH1, TBC1D16, SCP2,
TCERG1L, UBE2L6, L3MBTL1, ITGAL, CD53, VPS28, STRIP1, DPAGT1, COL9A2, NLRC5, TRH, AP4M1, GNMT, ZNF518A, PAH, LHFPL4, ACVRL1, ARL6, SYNGR3, TMEM183A, CWC15, CCDC182, RGS10, DNAAF11, PACRGL,
CMTM7, IFI44L, GTF3C6, PAPOLB, TRIM50, CPT1B, OPRK1, TXNDC11, SLC25A34, C1orf174, THSD7B, SVBP, ALDH1B1, NUSAP1, MGAT1, ERN1, PAFAH2, NTS, WDCP, CPXM2, DOCK2, MEST, SOFU1, CYP4A22, HIRIP3,
RBM17, NEU3, COLEC11, ARX, LOC81691, MYPN, RFC1, KMT2B, BPIFB1, EAF2, TAC3, CHRNA10, TMEM101, SYCN, RUBCNL, PGR, ZNF217, ZXDC, SH2D3C, LPAR6, C22orf23, TRPM5, ZBTB2, CDX1, CORO1C,
C17orf58, IZUMO1R, NME3, FAM221B, CD99L2, SLC15A2, TNFSF14, VAT1, CD5, WDR74, TMEM65, MBL2, BTF3L4, HEATR6, SET, LDOC1, LY86, RPS21, TOE1, ZNF483, ANKLE1, GPC3, BPIFA1, DOCK6, ZNF383,
GTSF1L, EPM2AIP1, PNOC, RPF2, ENO4, CCNB3, METTL22, METTL21A, APLF, SEC22A, SEMA4C, SSH1, GBP4, AVP, SV2A, APPBP2, MB, CD200R1, MRPL46, SH3TC2, RAB7B, CBX5, FKBP3, ATP11B, CFAP206,
TXNDC5, AHSG, PSEN2, MPO, RNASE13, NASP, ADPGK, TUBG2, FSTL5, MPG, SLC3A1, PEX7, TMEM38B, SLC25A32, WDPCP, CGREF1, CEP192, NFKBID, KLHL5, RHBDD2, MCM4, COL2A1, P3H3, SLC1A4, ECEL1,
TLR8, MED7, SLC26A3, CD209, EDN1, BORCS7, KMT5C, EXOC7, ASPN, SLC25A24, RTL3, MSX2, DHFR, RXFP3, FXYD4, D2HGDH, GALR1, YIPF5, TACR3, EXOSC7, CSTF2, TMEM161B, KPRP, SNU13, XPC,
B3GALNT1, PDE11A, TNFRSF17, UQCRC1, CAPN13, DEPP1, RBM12, TTLL4, QPCT, PEG10, CNPY3, GALNTL6, OR5AR1, TCL1A, CCDC122, REEP6, ARF6, NRG4, GRAMD1A, CFAP68, TMEM190, GSTA3, EZR, RIPK3, KATNBL1,
TAP1, LOC101929469, MICOS13, ANKK1, AR, VCPKMT, RIOK2, DHX57, XPO1, TBC1D13, MFNG, BCAP29, DAPK2, TLR6, NTRK1, INSYN2A, LRRC40, MAGT1, SYT15, ZFP42, AOX1, TARS1, HSD3B1, ZBTB14, PRSS57,
RASSF7, INTS9, DDB2, IAPP, NATD1, BLOC1S3, GAL, INHBE, UFSP1, MTTP, FAIM2, ENKD1, OXT, PHKA1, NCAPH

Low expression (414):
TMEM216, DNAI2, RIMS4, SCRT2, TMED6, TMPRSS11E, GPRC6A, MCM2, PLXDC1, TIGD5, KRT73, ADORA1, TAF2, OSTN, NUP133, STAG1, RWDD4, KCNJ3, C4orf50, XKR8, ERCC6L, TAS2R31, SMC2, GTPBP1, LIPF,
OTOP1, CEP57, TG, BBS1, MYLK3, OR51T1, LRP4, GRAMD2A, DIO2, ELL2, LGALS3, ERI1, ACADM, DESI2, CCDC169-SOHLH2, ZBBX, CHLSN, CBX8, RABGAP1, MED24, KANSL1L, NADK2, SLC7A7, CBLN3, STARD10,
BIN3, RALGAPA1, BRSK2, CACNA1S, CCDC66, CXorf65, ELP4, AKR1C3, TBC1D12, NDUFA1, TOMM22, ADGRA2, RBL2, STK3, VGLL1, HPGD, ASB5, LAMC2, METTL13, SCGB3A1, MTHFD2L, HDAC9, FRRS1L, ABCC8, GDF10,
RIPK2, MXD1, DIPK1C, SCUBE3, TLR7, NPHP4, VAX2, PSD4, PLCXD3, STOML3, ZP3, RWDD1, URB1, FAAH, PATJ, WDTC1, KATNB1, PCDH9, EXOC4, FARP1, HAS3, ABCB8, DUSP13B, TCF12, CEP72,
NCAPG, RAD51C, HAS2, STON2, WRAP53, GTF2A1, NAALADL2, NLRP4, OR8D4, GPAM, FXYD3, DHRS4, ZBTB16, MIER3, AP1G2, ZSWIM7, DNAL1, TMEM44, ADGRG4, HKDC1, ATP6V0A1, RNF41, RPS6KA3, KYAT3, STRBP,
CDK5RAP2, LMF1, CIP2A, HILPDA, TBX10, GLUD1, BHLHE23, ARHGAP32, TRIM71, SV2B, ATP9B, EIF1AY, FBXW8, ARHGEF37, IFT122, BRD9, INHBB, ACAA2, FAM107A, ZC3H7B, CIBAR1, CEP126, ZBTB42, CLYBL, LRRFIP1,
CD164L2, DARS1, OTOP2, PTK7, ZFC3H1, GPR158, PCGF5, ELOVL2, LMOD2, ADAMTS20, GLT8D2, RAP1B, SPAG6, AGXT2, NUAK2, FOXK2, DNAH11, PPP1R13B, ZNF8, SERPINA7, LYG2, INPP4A, ZNF282, SPOPL, NOX1,
C9orf40, PSMC3, FAM234A, NOL10, MAPK13, SAE1, ZFP62, EXOC5, IRAG2, MARK1, PLAA, TBC1D1, VPS13A, MBD2, ZNF473, TSLIG1, RHPN1, NPM3, KIF26A, GPCPD1, USF3, CDC37, DMXL1, RPP14, SLC16A6,
MUCL3, SGMS2, RNF217, AOC2, MPEG1, ACTL6A, ZNF559-ZNF177, HDAC1, MLF1, TRIM65, WWP1, AKR1C4, ZNF180, SMPDL3B, TARM1, ZDHHC16, FMO4, RPGRIP1, KIF20A, ZNF142, THUMPD2, UPK1A, SKP2, HMGCL, KDM4C,
MAN2A1, SPMIP3, SIAH2, WDR54, ENDOV, UBTD2, MLLT6, IQCF5, NAT2, ECHDC2, ZNF519, ERF, HELB, KIF1C, SCRN3, GRB14, ST3GAL6, NOTCH1, UNC93A, CYP2R1, CCDC80, KIAA1614, ATP2C1, SPATA22, CLGN,
PUS7L, NCBP2, FAM8A1, SLC75A1, KCNQ2, CORO2B, BTBD8, FAM151B, PREB, CEP55, ZNF665, TEX30, MIPOL1, SELENOI, PLPPR1, MED12, PDHX, TNKS2, GFRAL, COBLL1, CD177, RASAL2, SPATC1L, PRX, SLC1A2,
RAB34, SYNDIG1, SYT5, AGBL4, NOCT, KDM7A, PALM2AKAP2, ADAM18, IL5RA, ZMAT3, ANXA11, NBEAL2, PTPN3, PPFIA1, SRPK2, OXLD1, KPNA2, RAB3IP, RNASEH1, OR5J2, MON1A, C12orf42, C18orf54, LSMEM1, TPX2,
MAPKAPK2, TXLNA, CRACR2B, PPP3CC, GIPR, MYB, HIF1AN, EML4, LOC101928761, TPCN1, CYP2C18, HNRNPA2B1, FMO3, QTMAN, TTLL7, LRRIQ1, PRDM2, LAMTOR3, COX20, SDR9C7, SYVN1, COL27A1, AKAP13, RB1, CASP16P,
STARD3, PPFIBP2, TMTC3, DYRK2, ZSWIM8, INA, GTF2E1, DAB2, PCDHGB2, UCP3, LRIG2, AARD, UBXN11, FBXW5, PIGM, HDDC2, CCDC186, ZNF567, PTPRC, UXS1, TMEM225, ABCG8, MAPKAPK3, ARL8B, UQCR11,
GRAMD1B, CEP20, ATG9A, CDHR4, HPS4, BAG5, RAB10, SYNCRIP, RLF, RGS13, BLZF1, DKC1, TMEM150C, ATP6V1G2, IGF1R, EHMT2, SNRNP200, USP53, ACP3, DHX35, DCAF4, MED4, HOXC4, NDP, PACSIN3,
SUDS3, QRICH2, GPR39, UEVLD, TMEM139, MARCHF9, PLS1, HUS1B, GZMK, CCDC177, IFNGR2, FKTN, SPRED2, COXFA4L2, FAM161B, RGS6, BMPR1A, ING3, RNF20, ZFP2, SUN3, CEP70, SLC25A46, TEX26, DHX37,
ARL11, OTUD4, NR3C2, DOCK3, ADCY1, PIN4, KSR1, C11orf87, PAQR9, PIGX, PEAK1, PIGG, NEURL1, TCHHL1

Gene list: lateral preoptic area, PO1 part
